Organism: Homo sapiens
Source: Rat Genome Database disease ontology annotations
Evidence codes: EXP inferred from experiment; IAGP association of genotype and phenotype

Genes annotated directly (1):
- SLC35A1 (solute carrier family 35 member A1): EXP from CTD; IAGP from ClinVar; IAGP from OMIM; 3 more

Disease: congenital disorder of glycosylation type IIf
A congenital disorder of glycosylation type II that has material basis in an autosomal recessive mutation of the SLC35A1 gene on chromosome 6q15.
Identifier: DOID:0070258
Synonyms: carbohydrate deficient glycoprotein syndrome type IIf; CDG2F; CDG IIF; CDGIIF; CMP-sialic acid transporter deficiency; congenital disorder of glycosylation type 2F
Parent terms: is a congenital disorder of glycosylation type II; is a autosomal recessive disease
